GO term: amino acid biosynthetic process
Species: Mus musculus
Database: Gene Ontology annotations
Description: The chemical reactions and pathways resulting in the formation of amino acids, organic acids containing one or more amino substituents.
Identifier: GO:0008652
Synonyms: amino acid anabolism; amino acid biosynthesis; amino acid formation; amino acid synthesis; cellular amino acid biosynthetic process
Parent terms: is a amino acid metabolic process; is a biosynthetic process
Child terms with annotated genes: alanine biosynthetic process (1); L-ornithine biosynthetic process (1); aspartate family amino acid biosynthetic process (12); serine family amino acid biosynthetic process (12); pyruvate family amino acid biosynthetic process (2); glutamate family amino acid biosynthetic process (14); GABA biosynthetic process (4); L-selenocysteine biosynthetic process (2); L-citrulline biosynthetic process (3); beta-alanine biosynthetic process (3); carnosine biosynthetic process (1); amino acid salvage (4); D-serine biosynthetic process (2); erythrose 4-phosphate/phosphoenolpyruvate family amino acid biosynthetic process (3)
Aspect: biological process
Evidence codes: IEA electronic annotation; TAS traceable author statement

Genes annotated directly (3):
- Aldh18a1 (aldehyde dehydrogenase 18 family, member A1): acts upstream of or within, TAS PMID:10037775
- Got1 (glutamic-oxaloacetic transaminase 1, soluble): involved in, IEA
- Got2 (glutamatic-oxaloacetic transaminase 2, mitochondrial): involved in, IEA

Further genes annotated to more specific terms (52):
- Got1l1 (glutamic-oxaloacetic transaminase 1-like 1)
- Asns (asparagine synthetase)
- Gad1 (glutamate decarboxylase 1)
- Bhmt (betaine-homocysteine methyltransferase)
- Sephs1 (selenophosphate synthetase 1)
- Shmt2 (serine hydroxymethyltransferase 2 (mitochondrial))
- Upb1 (ureidopropionase, beta)
- Asl (argininosuccinate lyase)
- Gls (glutaminase)
- Hao1 (hydroxyacid oxidase 1, liver)
- Ass1 (argininosuccinate synthetase 1)
- Oat (ornithine aminotransferase)
- Gabrb3 (GABRB3, gamma-aminobutyric acid type A receptor subunit beta 3)
- Dpyd (dihydropyrimidine dehydrogenase)
- Mthfd1 (methylenetetrahydrofolate dehydrogenase (NADP+ dependent), methenyltetrahydrofolate cyclohydrolase, formyltetrahydrofolate synthase)
- Aspa (aspartoacylase)
- Bcat2 (branched chain aminotransferase 2, mitochondrial)
- Abat (4-aminobutyrate aminotransferase)
- Gad2 (glutamic acid decarboxylase 2)
- Pycr1 (pyrroline-5-carboxylate reductase 1)
- Otc (ornithine transcarbamylase)
- Agxt2 (alanine-glyoxylate aminotransferase 2)
- Cbs (cystathionine beta-synthase)
- Cad (carbamoyl-phosphate synthetase 2, aspartate transcarbamylase, and dihydroorotase)
- Mtrr (5-methyltetrahydrofolate-homocysteine methyltransferase reductase)
- Shmt1 (serine hydroxymethyltransferase 1 (soluble))
- Bhmt2 (betaine-homocysteine methyltransferase 2)
- Dpys (dihydropyrimidinase)
- Psat1 (phosphoserine aminotransferase 1)
- Pcbd1 (pterin 4 alpha carbinolamine dehydratase/dimerization cofactor of hepatocyte nuclear factor 1 alpha (TCF1) 1)
- Pcbd2 (pterin 4 alpha carbinolamine dehydratase/dimerization cofactor of hepatocyte nuclear factor 1 alpha (TCF1) 2)
- Agxt (alanine-glyoxylate aminotransferase)
- Glul (glutamate-ammonia ligase)
- Cth (cystathionine gamma lyase)
- Dao (D-amino acid oxidase)
- Folh1 (folate hydrolase 1)
- Phgdh (3-phosphoglycerate dehydrogenase)
- Pycr2 (pyrroline-5-carboxylate reductase family, member 2)
- Psph (phosphoserine phosphatase)
- Sardh (sarcosine dehydrogenase)
- Nags (N-acetylglutamate synthase)
- Mtr (5-methyltetrahydrofolate-homocysteine methyltransferase)
- Nit2 (nitrilase family, member 2)
- Sephs2 (selenophosphate synthetase 2)
- Carns1 (carnosine synthase 1)
- Srr (serine racemase)
- Gpt2 (glutamic pyruvate transaminase (alanine aminotransferase) 2)
- Mthfr (methylenetetrahydrofolate reductase)
- Pycr3 (pyrroline-5-carboxylate reductase 3)
- Ggt1 (gamma-glutamyltransferase 1)
- Pah (phenylalanine hydroxylase)
- Noxred1 (NADP+ dependent oxidoreductase domain containing 1)
